Organism: Homo sapiens
Source: Enrichr library Rummagene transcription factors
Set type: gene sets mined from supplementary tables of open-access papers
Resource: https://rummagene.com/

Genes (28):
- CHURC1 (churchill domain containing 1)
- CISD3 (CDGSH iron sulfur domain 3)
- CNRIP1 (cannabinoid receptor interacting protein 1)
- CYP4V2 (cytochrome P450 family 4 subfamily V member 2)
- DPY19L4 (dpy-19 like 4)
- FAM174A (family with sequence similarity 174 member A)
- FAM20C (FAM20C golgi associated secretory pathway kinase)
- FAM76B (family with sequence similarity 76 member B)
- IFIT2 (interferon induced protein with tetratricopeptide repeats 2)
- LARP1B (La ribonucleoprotein 1B)
- LUC7L2 (LUC7 like 2, pre-mRNA splicing factor)
- LYSMD2 (LysM domain containing 2)
- MBOAT2 (membrane bound glycerophospholipid O-acyltransferase 2)
- MBTPS2 (membrane bound transcription factor peptidase, site 2)
- METTL16 (methyltransferase 16, RNA N6-adenosine)
- MRPS9 (mitochondrial ribosomal protein S9)
- PELO (pelota mRNA surveillance and ribosome rescue factor)
- PSPC1 (paraspeckle component 1)
- PWWP2A (PWWP domain containing 2A)
- RBM33 (RNA binding motif protein 33)
- RNF169 (ring finger protein 169)
- SLC27A1 (solute carrier family 27 member 1)
- SLFN11 (schlafen family member 11)
- SLFN13 (schlafen family member 13)
- TAPT1 (transmembrane anterior posterior transformation 1)
- USP37 (ubiquitin specific peptidase 37)
- WDR81 (WD repeat domain 81)
- ZNF251 (zinc finger protein 251)

Gene list: PMC3470785-NIHMS377161-supplement-12.pdf-554-FOXK1 FOXK1
Study: PMC3470785
